# LRR domain binding

Organism: Rattus norvegicus
Source: Gene Ontology annotations
Aspect: molecular function
Evidence codes: IDA direct assay; IEA electronic annotation; IPI physical interaction; ISO sequence orthology

Binding to a LRR domain (leucine rich repeats) of a protein.

Genes annotated directly (7):
- Lrrfip2 (LRR binding FLII interacting protein 2): enables, ISO
- Polr2j (RNA polymerase II subunit J): enables, IEA; ISO
- Stk11 (serine/threonine kinase 11): enables, ISO
- Kras (KRAS proto-oncogene, GTPase): enables, IDA PMID:12594205
- Ncam1 (neural cell adhesion molecule 1): enables, IPI with Anp32a PMID:15865439
- Zxdc (ZXD family zinc finger C): enables, IEA; ISO
- Robo1 (roundabout guidance receptor 1): enables, ISO

Further genes annotated to more specific terms (13):
- Aatf (apoptosis antagonizing transcription factor)
- Atf2 (activating transcription factor 2)
- Atf4 (activating transcription factor 4)
- Cdc5l (cell division cycle 5-like)
- Crx (cone-rod homeobox)
- Dapk3 (death-associated protein kinase 3)
- Ddit3 (DNA-damage inducible transcript 3)
- Jdp2 (Jun dimerization protein 2)
- Mrtfa (myocardin related transcription factor A)
- Nrl (neural retina leucine zipper)
- Pawr (pro-apoptotic WT1 regulator)
- Pmf1 (polyamine-modulated factor 1)
- Scn2a (sodium voltage-gated channel alpha subunit 2)

Identifier: GO:0030275
Parent terms: is a protein domain specific binding
Child terms with annotated genes: leucine zipper domain binding (13)
